Disease: osteogenesis imperfecta type 11
Species: Homo sapiens
Database: GenCC gene-disease validity submissions
Identifier: MONDO:0012592

Genes (1):
- FKBP10 (FKBP prolyl isomerase 10): definitive (autosomal recessive, Illumina) PMID:20362275 PMID:20839288; strong (autosomal recessive, Labcorp Genetics (formerly Invitae)) PMID:22107750 PMID:22689593; strong (autosomal recessive, Laboratory for Molecular Medicine)
